# dilated cardiomyopathy 1R

Organism: Rattus norvegicus
Source: Rat Genome Database disease ontology annotations
Evidence codes: ISO sequence orthology; ISS sequence or structural similarity

A dilated cardiomyopathy that has material basis in mutation in the ACTC1 gene on chromosome 15q14.

Genes annotated directly (1):
- Actc1 (actin, alpha, cardiac muscle 1): ISO from OMIM; ISS from MouseDO

Identifier: DOID:0110456
Synonyms: CMD1R
Parent terms: is a autosomal dominant disease; is a dilated cardiomyopathy
